Gene set: bed nucleus of the stria terminalis, medioseptal division
Species: Mus musculus
Database: Enrichr library Allen Brain Atlas
Set type: genes expressed above or below the brain average in a brain structure
Resource: http://www.brain-map.org/

Up-regulated or higher (301):
Adcy5, Agbl2, Agbl5, Alcam, Aldh18a1, Hap1, Apobec4, Apold1, Ar, Arhgap27, Asb4, Ascl1, Baiap3, Bcl11b, Blcap, Brd1, Brdt, C11ORF85, C11ORF94, C11ORF96, C14ORF80, C16ORF52, C1ORF192, C1qtnf3, C20ORF141,
C20ORF194, C2ORF44, Cacna2d3, Cadm1, Capn6, Cartpt, Ccdc180, Ccdc27, Ccdc6, Ccl17, Ccna2, Cd300lg, Cdk5rap3, Cdkn2c, Cebpe, Chrna2, Cib4, Clic4, Cntln, Col6a1, Cop1, Coq8b, Cpne2, Cpsf4, Crh,
Csmd3, Cwh43, Cxcr4, Cybb, Dbn1, Dct, Dcx, Dek, Dlk1, Dock10, Drd1, Dync2h1, Dync2li1, Ecel1, Eef1b2, Eef1d, Efna5, Epm2aip1, Eppin, Epsti1, Erg, Evpl, Exoc3l2, Exosc6, Ezr,
Fam185a, Fap, Fbp2, Fgf6, Fhl1, Fkbp10, Foxj1, Frat1, Frg1, Frmpd2, Gabrg1, Gabrq, Gad1, Gad2, Gbx1, Gdpd3, Gfra1, Glra2, Glt6d1, Gna14, Gnai2, Gnat3, Gnb3, Gpc3, Gpr101,
Gpr149, Gpr153, Gpr17, Gpr22, Gpr6, Gpr83, Gpr88, Gria1, Grik1, Grik3, Grin3a, Grk5, Grm7, Ngb, Gtsf1l, Hacl1, Hao2, Has2, Herc6, HIST2H3A, Hmgb4, Hoxa10, Hpse2, Htr4, Hydin,
Igsf5, Itga11, Itm2c, Jak1, Junb, Kcnj2, Kcnk16, KIAA1024L, Kif18b, Klhl21, Klhl7, Leo1, Lgals12, Lhx9, Lmo7, Lmod3, LOC100506944, LOC102288414, LOC728392, Lrrc15, Lrrc2, Ly6h, Lypd1, Magel2, Magohb,
Malt1, Map3k1, Mesd, Mest, Mknk1, Mmp12, Mrps11, Msrb3, Mtm1, Mttp, Myo1a, Necab1, Nell1, Nenf, Neto1, Neu3, Ngfr, Nherf1, Nnat, Npy2r, Nrip2, Nrp2, Nrsn2, Nts, Nus1,
Odf1, Optc, Or4m1, Or51a7, Or5i1, Oxt, Pcdh11x, Pcdh8, Pcna, Pdgfra, Pdyn, Peg10, Penk, Pex7, Pgrmc1, Phf13, Pla2g3, Pla2g4f, Plcd3, Plekhg2, Pnrc2, Postn, Pou2f3, Pramel13, Prf1,
Prlr, Ptch1, Ptchd3, Pyy, Rabif, Ralb, Rcn1, Reg4, Rftn1, Rgs20, Rgs9, Rgs9bp, Rhbdl3, Rhbg, RNASET2, Rps2, Rps21, Rps6ka2, Rtl5, Rxfp3, S100a6, S100pbp, Samd14, Sardh, Scn5a,
Sem1, Serpinb9, Sertad4, Sesn3, Sf3b1, Sap130, Sfpq, Sfxn1, Sgcd, Sgsm1, Sh3gl3, Shisa7, Shmt1, Sigirr, Six3, Slc17a9, Slc1a3, Slc23a3, Slc32a1, Slc40a1, Slc45a2, Socs3, Sox2, Spcs2, Spg21,
Ssbp4, Syt10, Syt4, Tac1, Tac2, Tbc1d10c, Tbx2, Tex22, Tgds, Th, Thbs3, Tial1, Tifa, Tll2, Tm4sf20, Tnfsf15, Top2a, Tpo, Trhde, Tro, Trp73, Trpc4, Txndc2, Ube2u, Unc79,
Usp11, Usp29, Usp30, Vwa5a, Wdr6, Wfdc9, Wfs1, Wnt16, Wsb1, Xpo1, Xpr1, Zbtb20, Zbtb5, Zcchc12, Zdbf2, Zfhx3, Zfp207, Zfp667, Zfyve26, Zic1, Zic5, Zkscan14, Zmym3, ZNF502, ZNF778,
Zscan20

Down-regulated or lower (300):
Diablo, Slu7, Asgr1, Mrps24, Rabep2, Klc2, Tbc1d22a, Mme, Txndc15, Lyzl4, Nlrp12, Or4d6, Lrrcc1, Il12a, Chchd5, Phpt1, Padi1, Idi1, Mrpl18, Cox17, Pno1, Rad52, Igfn1, Spice1, Otc,
Cds2, Ccdc8, Stc1, Tmem60, Irf9, Rab30, C1ORF85, Svopl, Tecrl, Slco4a1, Syncrip, Arl8b, Tmem208, Umod, Crtam, Stat1, P2ry1, Cd96, Kif3c, Il36g, ZNF184, Rara, Gale, Golt1a, Rbfa,
Csrnp1, Asb13, Sgsh, Drg2, Mep1b, Mospd1, Mrps18b, Cox10, Ccr9, Gna13, Mafg, Sirt5, Arsa, Hfm1, Lrrc66, Agxt2, Erbb2, Apba1, Snf8, Pam16, Sh3bgrl2, Mtfr1, Yod1, Tbc1d12, Nhlrc1,
Ddx56, C2ORF76, Tsen2, Tex101, Bfar, Ptgir, Ccdc127, Cpn2, Lim2, Abcf1, CCL21, Aplnr, Zscan30, Dexi, C15ORF43, Hmgcll1, Sec24b, Pdia5, Laptm5, Naa20, Tmem184c, Arhgap15, Mob1b, Sclt1, Cenatac,
Psmd4, Pdk3, Hoga1, Tapt1, Snap91, Hax1, Anapc13, Scfd2, Dram1, Sms, C1ORF194, Sh3tc1, Bche, C17ORF64, Prmt7, Dapk3, Atg2a, Hddc2, Sack1h, Gpr87, Vnn1, Minpp1, Atp6v0a4, Coq6, Lrrn4cl,
Edf1, Fam178b, Mcm9, Sec11c, Ube2f, P4ha2, Zfp2, Or6a2, C1ORF159, Adam32, LOC102723903, Rhoh, Ddx51, Rnf185, Ubap1, Ccdc22, Ubxn8, Glrx2, Rxfp4, Coq3, Spam1, Pde6c, Ciapin1, Prpf8, Il5,
Ripor3, Zmat5, Klhl8, Pars2, Slc6a14, Rsrc1, Ypel5, Dcun1d1, Fstl3, Rabl3, Tmigd1, Sun3, Commd5, Gle1, Tat, Aire, Pcdhb16, Telo2, Usp32, Mmaa, Nop53, Arl6ip4, Vps18, Frmpd1, Tmem9b,
Cabp2, Ttc22, Osgepl1, Alg1, Gng3, Kif13b, Rbm38, Wwp1, Zfp69, Atp5mc1, Coq10a, Plin5, Tmem217, Rbpms2, Smyd4, Peli3, Nudt12, Foxo4, Slc20a1, Aplf, Rbmx, Slc28a2, Snx12, Slc30a3, Mef2b,
Tm4sf4, Terb1, Siah3, Zg16, LOC100132146, KIAA0020, C1ra, Casp14, Carmil2, Gal3st4, Hdhd3, C16ORF59, Ap4b1, Dnai1, Cd70, Filip1l, Tmem128, Mad2l1bp, Etnk2, Bhmt, Pax5, Or51i1, Tsc22d2, Dab2ip, Hps6,
Cntd1, Stard13, Scel, Plk1, Rasl11b, Mrps2, Pi4k2b, Sec23a, Dmgdh, Pole3, Smcr8, Aifm1, Hoxd12, Tyk2, Marchf2, Or13d1, Uba3, Ube3b, Trdn, B3gnt4, Dus1l, Mgst3, Tmem63b, Slc22a16, Gtpbp3,
Slc17a3, Ythdf1, Lrg1, Tph1, Adat2, Rgs6, ZNF705A, Kcne2, Prdx4, Nmnat1, Tcf23, C12ORF42, Gpat2, Cep350, Pde6b, Kctd14, Kash5, Scube3, Itih4, Mfsd6, Slc4a2, Nufip2, Pxmp4, Slc35h1, Sdhaf4,
Tfap4, Chmp2b, REG1A, Nfic, Ssu72, Csnk2b, Ephb2, Ankrd49, Pus10, Syap1, Nudt5, Kera, Ikbkb, Ankrd33, Urb2, Tmem221, Emilin2, Cela2a, Jrk, Baiap2l1, Gdf9, Ptgis, Abca5, Adamtsl4, Dpyd
